Organism: Homo sapiens
Source: DSigDB
Evidence: ChEMBL activity

Targets (2):
- CBX1 (chromobox 1): Potency 50118.7 nM
- EHMT2 (euchromatic histone lysine methyltransferase 2): Potency 22387.2 nM

Compound: cystamine
